myocarditis
Rattus norvegicus, Rat Genome Database disease ontology annotations

An extrinsic cardiomyopathy that is characterized as an inflammation of the heart muscle.

Identifier: DOID:820
Synonyms: Carditis; Myocardial Inflammation; Myocarditides
Parent terms: is a cardiomyopathy; is a extrinsic cardiomyopathy
Child terms with annotated genes: neonatal nephrocutaneous inflammatory syndrome (1); neonatal inflammatory skin and bowel disease 1 (1); autoimmune myocarditis (31); acute myocarditis (4); rheumatic myocarditis (4); Viral Myocarditis (27); Eosinophilic Myocarditis (2); Lymphocytic Myocarditis (2)
Evidence codes: IDA direct assay; IEP expression pattern; IMP mutant phenotype; ISO sequence orthology

Genes annotated directly (71):
- Tnfsf8 (TNF superfamily member 8): ISO from CTD PMID:11745696
- Cyp11b2 (cytochrome P450, family 11, subfamily b, polypeptide 2): IEP PMID:18154949
- Itgb2 (integrin subunit beta 2): ISO PMID:9556870
- Cxcl10 (C-X-C motif chemokine ligand 10): IMP PMID:15322218
- Dmd (dystrophin): ISO PMID:15917272; ISO from ClinVar PMID:16770791
- Crp (C-reactive protein): ISO from CTD PMID:20361910
- Myh6 (myosin heavy chain 6): ISO from CTD PMID:31078745
- Pdcd1 (programmed cell death 1): ISO PMID:21357717
- Tnfrsf9 (TNF receptor superfamily member 9): ISO from CTD PMID:12031769
- Hamp (hepcidin antimicrobial peptide): ISO PMID:19615879
- Ccl2 (C-C motif chemokine ligand 2): severity, ISO PMID:11472393
- Calca (calcitonin-related polypeptide alpha): ISO PMID:15583078
- Irf5 (interferon regulatory factor 5): treatment, ISO PMID:31279856
- Ptger4 (prostaglandin E receptor 4): resistance, IMP PMID:21383594
- Tnfsf4 (TNF superfamily member 4): ISO from CTD PMID:12031769
- Mmp2 (matrix metallopeptidase 2): ISO PMID:16533694
- Ctla4 (cytotoxic T-lymphocyte-associated protein 4): IMP PMID:16198253
- Tnfsf11 (TNF superfamily member 11): IEP PMID:18417124
- Tnfrsf11a (TNF receptor superfamily member 11A): IEP PMID:18417124
- Tnni3 (troponin I3, cardiac type): ISO from ClinVar PMID:11735257
- Il22 (interleukin 22): IMP PMID:16951323
- Ptgs2 (prostaglandin-endoperoxide synthase 2): ISO PMID:16107267
- Col1a1 (collagen type I alpha 1 chain): treatment, ISO PMID:19246678
- Cd1d1 (CD1d1 molecule): susceptibility, ISO PMID:20121405 | treatment, ISO PMID:21050191
- Tnfrsf4 (TNF receptor superfamily member 4): ISO from CTD PMID:12031769
- Cd70 (Cd70 molecule): ISO from CTD PMID:12031769
- Gja1 (gap junction protein, alpha 1): ISO PMID:12619876
- Lcn2 (lipocalin 2): IEP PMID:20057160
- Stat6 (signal transducer and activator of transcription 6): IEP PMID:22134058
- Irak1 (interleukin-1 receptor-associated kinase 1): ISO PMID:12860565
- Tnfrsf11b (TNF receptor superfamily member 11B): IEP PMID:18417124
- Adrb2 (adrenoceptor beta 2): IMP PMID:16908771
- Dnm1l (dynamin 1-like): ISO from CTD PMID:34365571
- Ciita (class II, major histocompatibility complex, transactivator): ISO PMID:15808836
- RT1-Bb (RT1 class II, locus Bb): ISO PMID:19127454
- Ace (angiotensin I converting enzyme): treatment, IMP PMID:24709159
- Cast (calpastatin): ISO from CTD PMID:34365571
- Adipoq (adiponectin, C1Q and collagen domain containing): ISO PMID:21278397
- Cxcr3 (C-X-C motif chemokine receptor 3): IDA PMID:15322218
- Icos (inducible T-cell co-stimulator): IDA PMID:12829180
- Raf1 (Raf-1 proto-oncogene, serine/threonine kinase): ISO from ClinVar PMID:17603482
- Pik3cg (phosphatidylinositol-4,5-bisphosphate 3-kinase, catalytic subunit gamma): ISO PMID:20028656
- Il6 (interleukin 6): ISO from CTD PMID:25396421
- S100a9 (S100 calcium binding protein A9): ISO PMID:19151078
- Mmp9 (matrix metallopeptidase 9): ISO PMID:16533694
- Slc22a5 (solute carrier family 22 member 5): ISO from CTD PMID:21641380
- Icam1 (intercellular adhesion molecule 1): ISO PMID:22268115; ISO PMID:9556870
- Tnfsf9 (TNF superfamily member 9): ISO from CTD PMID:11745696
- Il17a (interleukin 17A): IDA PMID:18441464
- S100a8 (S100 calcium binding protein A8): ISO PMID:19151078
- Mmp12 (matrix metallopeptidase 12): ISO PMID:16533694
- Sele (selectin E): ISO PMID:22268115
- Cx3cl1 (C-X3-C motif chemokine ligand 1): IEP PMID:16018993
- Prf1 (perforin 1): ISO PMID:21993400
- Dsp (desmoplakin): ISO from ClinVar PMID:20716751
- Dot1l (DOT1 like histone lysine methyltransferase): ISO from ClinVar PMID:37827158
- Cma1 (chymase 1): ISO PMID:14578624
- Cd27 (CD27 molecule): ISO from CTD PMID:12031769
- Txn1 (thioredoxin 1): ISO PMID:12870673
- Bag3 (BAG cochaperone 3): ISO from ClinVar PMID:21353195
- Ccl7 (C-C motif chemokine ligand 7): ISO PMID:21986287
- Tnf (tumor necrosis factor): ISO from CTD PMID:18627770
- Lmna (lamin A/C): ISO from ClinVar PMID:24033266
- Tnfrsf8 (TNF receptor superfamily member 8): ISO from CTD PMID:12031769
- Spp1 (secreted phosphoprotein 1): IDA PMID:16679731
- Ripk1 (receptor interacting serine/threonine kinase 1): ISO from ClinVar PMID:25741868
- Slc22a3 (solute carrier family 22 member 3): ISO from CTD PMID:21641380
- Col5a2 (collagen type V alpha 2 chain): ISO from ClinVar PMID:25741868
- Il10 (interleukin 10): IDA PMID:17042978 | treatment, ISO PMID:21333491
- Slc22a4 (solute carrier family 22 member 4): ISO from CTD PMID:21641380
- Mif (macrophage migration inhibitory factor): onset, IDA PMID:15276025

Shown not to apply (1):
- Il21r (interleukin 21 receptor): no association, ISO PMID:18546146

Further genes annotated to more specific terms (49):
Casp3, Cd40lg, Ppia, Hspa5, Casp9, Zc3h12a, Plau, Mir21, RT1-Ba, Cav2, Foxp3, Hmgb1, Fgl2, Grk2, Reg3b, Mir146b, Egfr, Adam17, Il13, Cd40, Ifnb1, Cd28, Il33, F3, Cd55,
Gsn, Kcna5, Ido1, Cd8a, Camp, Cd274, Vcam1, Casp8, Rorc, Adar, Ager, Srebf1, Sirt1, Il21, Rps6, Cd86, Ifng, Nrg1, Srf, Il1rn, Cav1, Cd80, Prkaa2, Pparg
